Organism: Xenopus tropicalis
Source: Alliance of Genome Resources disease annotations
Evidence codes: IEA electronic annotation

Associated genes (11):
- crh (corticotropin releasing hormone): implicated via orthology, IEA based on CRH (Hsa)
- LOC100495198 (amine oxidase [flavin-containing] A): implicated via orthology, IEA based on MAOA (Hsa)
- nps (neuropeptide S): implicated via orthology, IEA based on NPS (Hsa)
- manea (mannosidase, endo-alpha): implicated via orthology, IEA based on MANEA (Hsa)
- cckbr (CCKBR cholecystokinin B receptor): implicated via orthology, IEA based on CCKBR (Hsa)
- tph2 (tryptophan hydroxylase 2): implicated via orthology, IEA based on TPH2 (Hsa) | marker via orthology, IEA based on Tph2 (Rno)
- maoa (monoamine oxidase A): implicated via orthology, IEA based on MAOA (Hsa)
- mbl2 (mannose binding lectin 2): implicated via orthology, IEA based on MBL2 (Hsa)
- htr1a (5-hydroxytryptamine (serotonin) receptor 1A, G protein-coupled): implicated via orthology, IEA based on HTR1A (Hsa), Htr1a (Rno)
- crh.2 (corticotropin releasing hormone gene 2): implicated via orthology, IEA based on CRH (Hsa)
- npsr1 (neuropeptide S receptor 1): implicated via orthology, IEA based on NPSR1 (Hsa)

Disease: panic disorder
An anxiety disorder that is characterized by unexpected and repeated episodes of intense fear accompanied by physical symptoms that may include chest pain, heart palpitations, shortness of breath, dizziness, or abdominal distress.
Identifier: DOID:594
Synonyms: panic anxiety syndrome; Panic Attack; Panic Attacks; Panic Disorders
Parent terms: is a anxiety disorder
